Organism: Homo sapiens
Source: DisGeNET, all sources
Class: Disease or Syndrome

Score 0.3 or more (1):
BSCL2

Score 0.1 to 0.3 (1):
HNRNPUL2-BSCL2

Score below 0.1, mostly text-mined (10):
- GARS1 (glycyl-tRNA synthetase 1)
- GART (phosphoribosylglycinamide formyltransferase, phosphoribosylglycinamide synthetase, phosphoribosylaminoimidazole synthetase)
- HSPB1 (heat shock protein family B (small) member 1)
- SPAST (spastin)
- HSP90B2P (heat shock protein 90 beta family member 2, pseudogene)
- AIFM1 (apoptosis inducing factor mitochondria associated 1)
- MAD2L1BP (MAD2L1 binding protein)
- KIF1B (kinesin family member 1B)
- HSPB8 (heat shock protein family B (small) member 8)
- SPG38 (spastic paraplegia 38 (autosomal dominant, Silver syndrome))

Disease: Spastic paraplegia 17
UMLS: C2931276
